Organism: Homo sapiens
Source: Orphanet rare diseases and associated genes

Associated genes (1):
- SMCHD1 (structural maintenance of chromosomes flexible hinge domain containing 1): disease-causing germline mutation(s), PMID:28067911 PMID:28067909

Disease: Hyposmia-nasal and ocular hypoplasia-hypogonadotropic hypogonadism syndrome
This syndrome is characterized by the association of severe nasal hypoplasia, hypoplasia of the eyes, hyposmia, hypogeusia and hypogonadotropic hypogonadism.
Identifier: ORPHA:2250
Parent terms: is a Nose and cavum anomaly; is a Multiple congenital anomalies/dysmorphic syndrome without intellectual disability; is a Syndromic genetic cataract; is a Rare disorder with multisystemic involvement and congenital hypogonadotropic hypogonadism; is a Genetic multiple congenital anomalies/dysmorphic syndrome without intellectual disability; is a Genetic nose and cavum anomaly; is a Syndromic cataract
